Organism: Saccharomyces cerevisiae S288C
Source: Gene Ontology annotations
Aspect: biological process
Evidence codes: IBA biological aspect of ancestor; IEA electronic annotation; IGI genetic interaction; IMP mutant phenotype; ISS sequence or structural similarity

Genes annotated directly (14):
- ABP1 (Abp1p): involved in, IMP PMID:18177206
- SLA1 (cytoskeletal protein-binding protein SLA1): involved in, IMP PMID:10198057; IMP PMID:8335689; IBA; IEA
- AKL1 (serine/threonine protein kinase AKL1): involved in, IBA
- AIM3 (Aim3p): involved in, IGI with CAP2 PMID:21035341
- ENT2 (epsin): involved in, IMP PMID:10449404; IEA
- PRK1 (serine/threonine protein kinase PRK1): involved in, IMP PMID:12952930; IBA
- SLA2 (Sla2p): involved in, IMP PMID:8335689
- GID12 (Gid12p): involved in, IMP PMID:32064787
- SYP1 (Syp1p): involved in, IMP PMID:19776351
- ENT1 (epsin): involved in, IMP PMID:10449404; IEA
- PAN1 (actin cytoskeleton-regulatory complex protein PAN1): involved in, IMP PMID:18177206
- ARK1 (serine/threonine protein kinase ARK1): involved in, IBA
- ENT4 (Ent4p): involved in, ISS PMID:10449404
- LDB17 (Ldb17p): involved in, IBA

GO term: actin cortical patch assembly
Assembly of an actin cortical patch, a discrete actin-containing structure found at the plasma membrane of fungal cells.
Identifier: GO:0000147
Parent terms: is a cellular component assembly; is a cortical actin cytoskeleton organization; is a actin cortical patch organization
